Organism: Homo sapiens
Source: Enrichr library Rare Diseases AutoRIF Gene Lists
Set type: genes associated with a disease
Resource: https://amp.pharm.mssm.edu/geneshot/

Genes (125):
MLANA, MAZ, AGER, ECD, TGFB1, AUH, OFD1, CAST, PTS, APC, CD40, POLE, C2, KRT20, UFM1, CD4, MUC1, ABO, MIP, MKI67, HIRA, HBB, PKD1, MAPT, MARCO,
REN, CAPS, TTR, MBP, IL18, PKHD1, SP100, CRP, MAL, ARC, NODAL, GLI3, RHD, TYR, HDC, IMP3, GPT, HCCS, SCN2B, CTAGE1, INVS, TLR9, SSB, NPHP1, TG,
HP, ITCH, CENPB, BID, BAD, GLIS2, SLK, PHOX2B, POR, SMS, HES1, RELA, TLR4, FAS, RHO, F2, TTPA, APOB, GFAP, ERAS, MGMT, HLA-DRB1, TNF, APOE, VWF,
FAP, MUC5AC, TLE5, SPIC, PKD2, SEC63, EGFR, CTNNB1, MTOR, IDH1, PCNA, NLRP12, MALL, CAPS2, POLI, PSTPIP1, TNFRSF1A, APP, TLR2, ANG, MAP2K5, FES, HLA-A, GLI2, PML,
RAC1, TOX, BAX, GAN, CCS, NPHP3, NKX2-1, CD14, CXCL10, PAM, CASP1, MUC6, PRKCSH, NOTCH2, CPO, CXCR3, WDR19, EGF, CD1A, BOLL, HBA1, MUC2, CDX2, NLRP3, GLI1

Gene list: Caroli disease
